GO term: ITP metabolic process
Species: Canis lupus familiaris
Database: Gene Ontology annotations
Description: The chemical reactions and pathways involving ITP, inosine triphosphate.
Identifier: GO:0046041
Synonyms: ITP metabolism
Parent terms: is a nucleoside triphosphate metabolic process; is a purine ribonucleotide metabolic process; is a purine ribonucleoside triphosphate metabolic process
Child terms with annotated genes: ITP biosynthetic process (1)
Aspect: biological process
Evidence codes: IEA electronic annotation

Genes annotated directly (2):
- AK3 (adenylate kinase 3): involved in, IEA
- LOC102157398 (GTP:AMP phosphotransferase AK3, mitochondrial-like): involved in, IEA

Further genes annotated to more specific terms (1):
NME1
